mitochondrial [4Fe-4S] assembly complex
Xenopus laevis, Gene Ontology annotations

A protein complex capable of condensing two 2Fe-2S clusters into one 4Fe-4S center in mitochondria. In S. cerevisiae, it consists of Isa1 and Isa2. In humans it consists of ISCA1 and ISCA2. Additional proteins may be present.

Identifier: GO:0120510
Synonyms: ISA complex
Parent terms: is a mitochondrial protein-containing complex; is a iron-sulfur cluster assembly complex
Aspect: cellular component
Evidence codes: IEA electronic annotation

Genes annotated directly (1):
- isca2.L (iron-sulfur cluster assembly 2 L homeolog): part of, IEA
